Disease: peroxisome biogenesis disorder 1A
Species: Drosophila melanogaster
Database: Alliance of Genome Resources disease annotations
Description: A Zellweger syndrome that has material basis in homozygous or compound heterozygous mutation in the PEX1 gene on chromosome 7q21.
Identifier: DOID:0080476
Synonyms: PBD1A; peroxisome biogenesis disorder 1A (Zellweger)
Parent terms: is a Zellweger syndrome
Evidence codes: IEA electronic annotation

Associated genes (1):
- Pex1 (Peroxin 1): implicated via orthology, IEA based on PEX1 (Hsa)
